retinitis pigmentosa 11
Mus musculus, Rat Genome Database disease ontology annotations

A retinitis pigmentosa that has material basis in mutation in the PRPF31 gene on chromosome 19q13.

Identifier: DOID:0110408
Synonyms: PRPF31-related condition; PRPF31-RELATED DISORDERS; RP11
Parent terms: is a autosomal dominant disease; is a retinitis pigmentosa
Evidence codes: IAGP association of genotype and phenotype; ISO sequence orthology

Genes annotated directly (1):
- Prpf31 (pre-mRNA processing factor 31): IAGP from MouseDO; ISO from CTD; ISO from OMIM; 1 more
